# protein secretion

Organism: Schizosaccharomyces pombe
Source: Gene Ontology annotations
Aspect: biological process
Evidence codes: IBA biological aspect of ancestor; IEA electronic annotation

The controlled release of proteins from a cell.

Genes annotated directly (4):
- ksh1 (protein ksh1): involved in, IBA
- nce101 (non-classical export protein 1): involved in, IEA; IBA
- rtp1 (RNA polymerase II nuclear import protein Rtp1): involved in, IBA
- tvp23 (putative transport protein Tvp23): involved in, IBA

Identifier: GO:0009306
Parent terms: is a protein transport; is a secretion by cell; is a establishment of protein localization to extracellular region; is a protein localization to extracellular region
